Organism: Bos taurus
Source: Gene Ontology annotations
Aspect: molecular function
Evidence codes: IBA biological aspect of ancestor; IEA electronic annotation; ISS sequence or structural similarity

Genes annotated directly (12):
- SDS (serine dehydratase): enables, IEA; ISS
- A0A3Q1M2L1: enables, IEA; IBA
- THNSL2 (threonine synthase like 2): enables, IBA
- PLPBP: enables, IEA; IBA
- ABAT (4-aminobutyrate aminotransferase): enables, IEA; IBA; ISS
- CISD1 (CDGSH iron sulfur domain 1): enables, ISS
- CTH (cystathionine gamma-lyase): enables, IEA; ISS; IBA
- SHMT2 (serine hydroxymethyltransferase 2): enables, IEA; ISS; IBA
- SHMT1 (serine hydroxymethyltransferase 1): enables, IEA; IBA; ISS
- ALB (albumin): enables, IEA; ISS
- SRR (serine racemase): enables, IEA; ISS; IBA
- PSAT1 (phosphoserine aminotransferase 1): enables, IBA

Genes annotated directly: enables, IEA (43):
- GPT (glutamic--pyruvic transaminase)
- ACCSL (1-aminocyclopropane-1-carboxylate synthase homolog (inactive) like)
- HDC (histidine decarboxylase)
- KYNU (kynureninase)
- AGXT2 (alanine--glyoxylate aminotransferase 2)
- MOCOS (molybdenum cofactor sulfurase)
- LOC104968656 (kynurenine--oxoglutarate transaminase 1)
- NFS1 (NFS1 cysteine desulfurase)
- CSAD (cysteine sulfinic acid decarboxylase)
- AADAT (aminoadipate aminotransferase)
- PHYKPL (5-phosphohydroxy-L-lysine phospho-lyase)
- GADL1 (glutamate decarboxylase like 1)
- KYAT3 (kynurenine aminotransferase 3)
- GAD1 (glutamate decarboxylase 1)
- A0AAA9S9L4
- TAT (tyrosine aminotransferase)
- GPT2 (glutamic--pyruvic transaminase 2)
- DDC (dopa decarboxylase)
- LOC529488 (glutamate decarboxylase 1)
- A0AAF6YGX9
- MTARC2 (mitochondrial amidoxime reducing component 2)
- GOT1L1 (glutamic-oxaloacetic transaminase 1 like 1)
- PNPO (pyridoxamine 5'-phosphate oxidase)
- SGPL1 (sphingosine-1-phosphate lyase 1)
- ETNPPL (ethanolamine-phosphate phospho-lyase)
- GOT1 (glutamic-oxaloacetic transaminase 1)
- PDXDC1
- ACCS (1-aminocyclopropane-1-carboxylate synthase homolog (inactive))
- GOT2 (glutamic-oxaloacetic transaminase 2)
- GAD2 (glutamate decarboxylase 2)
- SPTLC1 (serine palmitoyltransferase long chain base subunit 1)
- GCAT (glycine C-acetyltransferase)
- CBS (cystathionine beta-synthase)
- KYAT1 (kynurenine aminotransferase 1)
- OAT (ornithine aminotransferase)
- MTARC1 (mitochondrial amidoxime reducing component 1)
- ALAS1 (5'-aminolevulinate synthase 1)
- ALAS2 (5'-aminolevulinate synthase 2)
- PYGM (glycogen phosphorylase, muscle associated)
- PYGL (glycogen phosphorylase L)
- SPTLC3 (serine palmitoyltransferase long chain base subunit 3)
- PYGB (glycogen phosphorylase B)
- SPTLC2 (serine palmitoyltransferase long chain base subunit 2)

GO term: pyridoxal phosphate binding
Binding to pyridoxal 5' phosphate, 3-hydroxy-5-(hydroxymethyl)-2-methyl4-pyridine carboxaldehyde 5' phosphate, the biologically active form of vitamin B6.
Identifier: GO:0030170
Parent terms: is a anion binding; is a vitamin B6 binding
